MutLalpha complex binding
Bos taurus, Gene Ontology annotations

Binding to a MutLalpha mismatch repair complex.

Identifier: GO:0032405
Parent terms: is a mismatch repair complex binding
Aspect: molecular function
Evidence codes: IEA electronic annotation

Genes annotated directly (1):
- MSH2 (mutS homolog 2): contributes to, IEA

Genes annotated directly: enables, IEA (4):
TREX1, PCNA, ATR, WRN
